# renin secretion into blood stream

Organism: Sus scrofa
Source: Gene Ontology annotations
Aspect: biological process
Evidence codes: IEA electronic annotation

The regulated release of renin into the blood stream by juxtoglomerular cells.

Genes annotated directly (1):
- EDNRB (endothelin receptor type B): involved in, IEA

Identifier: GO:0002001
Synonyms: renin release into blood stream
Parent terms: is a protein secretion; is a signal release; part of renal response to blood flow involved in circulatory renin-angiotensin regulation of systemic arterial blood pressure
